Disease: myofibrillar myopathy 11
Species: Rattus norvegicus
Database: Alliance of Genome Resources disease annotations
Description: A myofibrillar myopathy that is characterized by onset of slowly progressive proximal muscle weakness in the first decade of life and that has material basis in homozygous or compound heterozygous mutation in the UNC45B gene on chromosome 17q11.
Identifier: DOID:0081338
Synonyms: congenital myopathy with eccentric cores; MFM11
Parent terms: is a myofibrillar myopathy
Evidence codes: IEA electronic annotation

Associated genes (1):
- Unc45b (unc-45 myosin chaperone B): implicated via orthology, IEA based on UNC45B (Hsa)
